# utilization of carbon source: absent (lactic acid)

Organism: Candida albicans SC5314
Source: Candida Genome Database phenotype annotations

Genes whose perturbation gives this phenotype (1):
- CYC3 (holocytochrome c synthase): null, homozygous diploid, classical genetics PMID:9786186

Parent terms: is a utilization of carbon source: absent
